Organism: Caenorhabditis elegans
Source: WormEnrichr library GO Biological Process GeneRIF Predicted zscore
Set type: genes predicted for the term from their co-expression with genes already linked to it

Genes (200):
nlp-8 tbc-8 unc-13 kvs-3 klp-4 clh-2 nrx-1 plc-1 kcc-2 daf-37 unc-1 unc-77 nep-11 glr-5 F54G2.1 glb-24 F25E5.16 cdka-1 tag-180 aex-3 twk-2 gar-1 fmil-1 qui-1 tax-6
gpcp-1 jip-1 gbb-1 frm-8 K09E4.4 unc-16 syd-1 hif-1 flp-1 egl-2 cha-1 slo-1 unc-7 dop-5 snt-4 tpa-1 rhgf-1 trk-1 dgk-1 lgc-39 rga-6 bug-1 pll-1 egl-8 mfsd-6
rimb-1 pghm-1 unc-10 unc-43 npr-28 unc-64 unc-14 ZK721.3 H11E01.3 marc-5 egl-10 H10E21.5 dop-1 unc-80 lev-10 ilcr-1 ZK265.7 kin-1 inx-1 rpy-1 aat-5 nep-21 arcp-1 jnk-1 nlp-14
F32B5.7 VM106R.1 sul-2 unc-79 sad-1 pitp-1 dyn-1 lin-14 glb-25 frpr-9 C03H5.6 lgc-58 clip-1 abts-3 ccb-1 lim-9 F28E10.1 lec-3 seb-3 unc-103 dmsr-8 cab-1 unc-9 ptl-1 scd-2
F21D12.3 shl-1 ncs-2 rgs-6 mec-1 C26D10.6 mec-4 dop-3 gpa-7 srsy-2 npr-16 flp-9 dop-2 F10E7.9 kcnl-3 ncx-4 ZC581.9 unc-41 unc-36 npr-7 dmsr-1 npr-18 lfi-1 glc-3 nssp-70
tbc-16 nca-2 F54C9.7 camt-1 olrn-1 lge-1 DH11.5 unc-58 nrsn-1 mec-18 ckr-2 pde-1 F20A1.4 dgk-5 F19C6.3 trp-2 sbt-1 sol-1 ida-1 nlp-13 egl-21 unc-25 K02F2.5 nep-26 tom-1
F57C7.4 rbf-1 T28D6.5 daf-5 tyra-3 tmc-1 pdf-1 kin-2 sipa-1 ubc-17 unc-104 K05F1.6 apt-9 cpna-5 twk-17 mpz-1 frm-3 ptp-3 unc-18 pde-4 mgl-2 pde-3 kcnl-1 Y54G2A.26 W05H12.1
lron-5 slo-2 sue-1 mgl-3 dgk-3 unc-2 prhg-1 eat-4 W05F2.7 gar-2 pdfr-1 T12A7.2 npr-2 npr-3 madd-4 exp-2 drn-1 cal-4 cest-19 lgc-56 amt-3 F20D6.8 rab-3 gbb-2 acy-2

Gene set: negative regulation of synaptic transmission (GO:0050805)
